Organism: Drosophila melanogaster
Source: Gene Ontology annotations
Aspect: molecular function
Evidence codes: IBA biological aspect of ancestor

Genes annotated directly (1):
- CG15014 (uncharacterized protein): enables, IBA

GO term: protein-tRNA adaptor activity
The binding activity of a protein that brings together another protein and a tRNA, permitting those molecules to function in a coordinated way.
Identifier: GO:0180014
Parent terms: is a protein-RNA adaptor activity
